# positive regulation of oxidative phosphorylation

Organism: Rattus norvegicus
Source: Gene Ontology annotations
Aspect: biological process
Evidence codes: IDA direct assay; IEA electronic annotation; IMP mutant phenotype; ISO sequence orthology; ISS sequence or structural similarity

Any process that activates or increases the frequency, rate or extent of oxidative phosphorylation.

Genes annotated directly (5):
- Myc (MYC proto-oncogene, bHLH transcription factor): involved in, IMP PMID:18414044
- Myog (myogenin): involved in, IDA PMID:10225962
- Nupr1 (nuclear protein 1, transcriptional regulator): involved in, ISS; IEA
- Sirt3 (sirtuin 3): involved in, IEA; ISO
- Vcp (valosin-containing protein): involved in, IEA; ISO

Identifier: GO:1903862
Synonyms: positive regulation of respiratory-chain phosphorylation; up regulation of oxidative phosphorylation; up regulation of respiratory-chain phosphorylation; up-regulation of oxidative phosphorylation; up-regulation of respiratory-chain phosphorylation; upregulation of oxidative phosphorylation
Parent terms: is a regulation of oxidative phosphorylation; is a positive regulation of cellular respiration
Regulates: positively regulates oxidative phosphorylation
